Organism: Homo sapiens
Source: GenCC gene-disease validity submissions

Genes (1):
- FOXC1 (forkhead box C1): strong (autosomal dominant, Labcorp Genetics (formerly Invitae)) PMID:9792859 PMID:10713890; definitive (autosomal dominant, G2P) PMID:9326342 PMID:9620769; strong (autosomal dominant, PanelApp Australia) PMID:9792859 PMID:10713890

Disease: Axenfeld-Rieger syndrome type 3
Identifier: MONDO:0011233
